CEBRANOPADOL
Homo sapiens, DGIdb

Targets (5):
- OPN4 (opsin 4): TTD
- OPRD1 (opioid receptor delta 1): agonist; ChEMBL, GuideToPharmacology
- OPRK1 (opioid receptor kappa 1): agonist; ChEMBL, GuideToPharmacology
- OPRL1 (opioid related nociceptin receptor 1): agonist; ChEMBL, GuideToPharmacology
- OPRM1 (opioid receptor mu 1): agonist; ChEMBL, GuideToPharmacology
